Organism: Mus musculus
Source: MSigDB 2026.2.Mm, Mammalian Phenotype Ontology

Members (5):
- Epas1 (endothelial PAS domain protein 1)
- Higd1c (HIG1 domain family, member 1C)
- Camk2n1 (calcium/calmodulin-dependent protein kinase II inhibitor 1)
- Nme3 (NME/NM23 nucleoside diphosphate kinase 3)
- Serpina3k (serine (or cysteine) peptidase inhibitor, clade A, member 3K)

Gene set: MP_ABNORMAL_PHYSIOLOGICAL_RESPONSE_TO_HYPOXIA
any anomaly in the expected physiological response of a cell or an organism to reduced tissue levels of oxygen resulting from either internal or external changes in oxygen levels
Exact source: MP:0031252
